Organism: Homo sapiens
Source: miEAA, miRTarBase mature

microRNAs (10):
- hsa-miR-1-3p
- hsa-miR-573
- hsa-miR-3616-5p
- hsa-miR-1825
- hsa-miR-124-3p
- hsa-miR-199a-5p
- hsa-miR-4670-3p
- hsa-miR-199b-5p
- hsa-miR-4635
- hsa-miR-4540

microRNA set: PSG3
